lcat
Homo sapiens, Harmonizome dataset GeneRIF Biological Term Annotations

lecithin-cholesterol acyltransferase. This gene encodes the extracellular cholesterol esterifying enzyme, lecithin-cholesterol acyltransferase. The esterification of cholesterol is required for cholesterol transport. Mutations in this gene have been found to cause fish-eye disease as well as LCAT deficiency. [provided by RefSeq, Jul 2008] (NCBI Entrez Gene Database, 3931)

Set type: biological term
Association: gene-biological term associations from literature-supported statements describing functions of genes
Measurement: association by literature curation

Genes (10):
- ABCA1 (ATP binding cassette subfamily A member 1)
- APOA1 (apolipoprotein A1)
- APOA4 (apolipoprotein A4)
- APOB (apolipoprotein B)
- APOE (apolipoprotein E)
- CETP (cholesteryl ester transfer protein)
- GBA1 (glucosylceramidase beta 1)
- IL6 (interleukin 6)
- LCAT (lecithin-cholesterol acyltransferase)
- SOAT2 (sterol O-acyltransferase 2)
